# Intellectual disability-strabismus syndrome

Organism: Homo sapiens
Source: Orphanet rare diseases and associated genes

A rare, genetic, syndromic intellectual disability disorder characterized by moderate to severe intellectual disability and esotropia. Other associated features may include growth failure (underweight, failure to thrive, short stature), microcephaly, tone abnormalities (hypotonia, spasticity), epilepsy, behavioral problems (hyperactivity, aggressiveness), and/or abnormal brain morphology, including arachnoid cyst, cerebral atrophy, mild ventriculomegaly, abnormal CNS myelination or corpus callosum agenesis.

Associated genes (1):
- ADAT3 (adenosine deaminase tRNA specific 3): disease-causing germline mutation(s), PMID:23620220

Identifier: ORPHA:363528
Parent terms: is a Multiple congenital anomalies/dysmorphic syndrome-intellectual disability; is a Genetic multiple congenital anomalies/dysmorphic syndrome-intellectual disability; is a Syndromic genetic disorder with strabismus; is a Syndromic disorder with strabismus
